Organism: Rattus norvegicus
Source: Alliance of Genome Resources disease annotations
Evidence codes: IEA electronic annotation

Associated genes (1):
- Dnah8 (dynein, axonemal, heavy chain 8): implicated via orthology, IEA based on DNAH8 (Hsa), Dnah8 (Mmu)

Disease: spermatogenic failure 46
A spermatogenic failure characterized by male infertility due to asthenoteratozoospermia with multiple morphologic abnormalities of the flagella and disorganization of the axonemal and periaxonemal structures that has material basis in homozygous or compound heterozygous mutation in the DNAH8 gene on chromosome 6p21.2.
Identifier: DOID:0112164
Synonyms: DNAH8-RELATED CONDITION; SPGF46
Parent terms: is a autosomal recessive disease; is a spermatogenic failure
